Organism: Danio rerio
Source: Alliance of Genome Resources disease annotations
Evidence codes: IEA electronic annotation

Associated genes (2):
- ada2b (adenosine deaminase 2b): implicated via orthology, IEA based on ADA2 (Hsa)
- ada2a (adenosine deaminase 2a): implicated via orthology, IEA based on ADA2 (Hsa)

Disease: Sneddon syndrome
An artery disease that is characterized by onset of livedo reticularis in the second decade and onset of cerebrovascular disease in early adulthood and that has material basis in compound heterozygous mutation in the CECR1 gene (ADA2) on chromosome 22q11.
Identifier: DOID:13096
Synonyms: Ehrmann-Sneddon syndrome; idiopathic livedo reticularis with systemic involvement; livedo racemosa-cerebrovascular accident syndrome; livedo reticularis and cerebrovascular accidents; livedo reticularis, systemic involvement; SNDNS
Parent terms: is a artery disease; is a syndrome; is a cerebrovascular disease; is a vascular skin disease
